Set: lgmn
Species: Homo sapiens
Database: Harmonizome dataset GeneRIF Biological Term Annotations
Description: legumain. This gene encodes a cysteine protease that has a strict specificity for hydrolysis of asparaginyl bonds. This enzyme may be involved in the processing of bacterial peptides and endogenous proteins for MHC class II presentation in the lysosomal/endosomal systems. Enzyme activation is triggered by acidic pH and appears to be autocatalytic. Protein expression occurs after monocytes differentiate into dendritic cells. A fully mature, active enzyme is produced following lipopolysaccharide expression in mature dendritic cells. Overexpression of this gene may be associated with the majority of solid tumor types. This gene has a pseudogene on chromosome 13. Several alternatively spliced transcript variants have been described, but the biological validity of only two has been determined. These two variants encode the same isoform. [provided by RefSeq, Jul 2008] (NCBI Entrez Gene Database, 5641)
Set type: biological term
Association: gene-biological term associations from literature-supported statements describing functions of genes
Measurement: association by literature curation

Genes (4):
FOXP3, LGALS3, LGMN, LRRC32
